GO term: negative regulation of fibroblast proliferation
Species: Homo sapiens
Database: Gene Ontology annotations
Description: Any process that stops, prevents, or reduces the frequency, rate or extent of multiplication or reproduction of fibroblast cells.
Identifier: GO:0048147
Synonyms: down regulation of fibroblast proliferation; down-regulation of fibroblast proliferation; downregulation of fibroblast proliferation
Parent terms: is a negative regulation of cell population proliferation; is a regulation of fibroblast proliferation
Regulates: negatively regulates fibroblast proliferation
Aspect: biological process
Evidence codes: IDA direct assay; IEA electronic annotation; IMP mutant phenotype; ISS sequence or structural similarity

Genes annotated directly (18):
- B4GALT7 (beta-1,4-galactosyltransferase 7): involved in, IMP PMID:16583246
- CD300A (CD300a molecule): involved in, IDA PMID:16254138
- CDC73 (cell division cycle 73): involved in, IMP PMID:18987311
- DAB2IP (DAB2 interacting protein): involved in, ISS; IEA
- EMD (emerin): involved in, IMP PMID:16858403
- FTH1 (ferritin heavy chain 1): involved in, IDA PMID:9924025
- LTA (lymphotoxin alpha): involved in, IEA
- MED25 (mediator complex subunit 25): involved in, IMP PMID:17641689
- MIR494 (microRNA 494): involved in, IMP (results in division of fibroblast of tunica adventitia of artery) PMID:25085941
- MORC3 (MORC family CW-type zinc finger 3): acts upstream of or within, IDA PMID:17332504
- MYC (MYC proto-oncogene, bHLH transcription factor): involved in, IDA PMID:10962037
- PARP10 (poly(ADP-ribose) polymerase family member 10): involved in, IDA PMID:15674325
- PAWR (pro-apoptotic WT1 regulator): involved in, IEA
- PEX2 (peroxisomal biogenesis factor 2): involved in, IMP PMID:18987311
- SFRP1 (secreted frizzled related protein 1): involved in, IDA PMID:19734317
- TP53 (tumor protein p53): involved in, IMP PMID:10962037
- TP53INP1 (tumor protein p53 inducible nuclear protein 1): involved in, IEA
- TRIM32 (tripartite motif containing 32): involved in, ISS; IEA

Genes annotated directly: involved in, ISS (4):
- GSTP1 (glutathione S-transferase pi 1)
- SKI (SKI proto-oncogene)
- NF1 (neurofibromin 1)
- NLRC3 (NLR family CARD domain containing 3)

Complexes and other annotated entities (1):
- hsa-miR-124-3p: involved in, IDA (acts on population of fibroblast of pulmonary artery) PMID:24122720
